Aromatic L-Aminoacid Decarboxylase Deficiency
Rattus norvegicus, PathWhiz, Enrichment Map gene sets

Identifier: PW000090
Note: members projected from human orthologs

Genes (2):
- Th (tyrosine hydroxylase)
- Ddc (dopa decarboxylase)
